pyrophosphatase activity (GO:0016462)
Caenorhabditis elegans, WormEnrichr library GO Molecular Function AutoRIF

Set type: genes linked to the term through PubMed papers that mention both

Genes (12):
- apy-1 (Apyrase apy-1)
- atf-6 (Transcription factor atf-6 homolog)
- chk-2 (Serine/threonine-protein kinase chk-2)
- clk-2 (Telomere length regulation protein clk-2)
- daf-2 (Insulin-like receptor subunit beta;Protein kinase domain-containing protein;receptor protein-tyrosine kinase)
- ndx-1 (Putative nudix hydrolase 1)
- ndx-2 (Putative nudix hydrolase 2)
- ndx-4 (Bis(5'-nucleosyl)-tetraphosphatase)
- ndx-8 (Peroxisomal coenzyme A diphosphatase ndx-8)
- nuc-1 (Deoxyribonuclease-2)
- pyp-1 (Inorganic pyrophosphatase 1)
- xpa-1 (XPA C-terminal domain-containing protein)
